TASL (Homo sapiens): relations recorded in curated interaction databases

TASL interacts with ACTB (BioGRID) [PMID 33961781]; ACTC1 (BioGRID) [PMID 33961781]; CFTR (IntAct) [PMID 35156780]; CRYAA (BioGRID) [PMID 24453475]; HSPA2 (BioGRID) [PMID 33961781]; SLC15A4 (IntAct/BioGRID) [PMID 26186194, 28514442, 32433612, 33961781]; SLC25A31 (BioGRID) [PMID 33961781].